microRNA set: GO0010225 response to uv c
Species: Mus musculus
Database: miEAA, miRWalk GO mature

microRNAs (5):
- mmu-miR-17-5p
- mmu-miR-29a-3p
- mmu-miR-29b-3p
- mmu-miR-29c-3p
- mmu-miR-7b-5p
